Organism: Homo sapiens
Source: Harmonizome dataset DepMap CRISPR Gene Dependency
Set type: cell line
Association: gene-cell line associations by sensitivity of cell line to gene knockdown
Measurement: relative cell proliferation

Genes (510):
RAB3C, PLK2, GAPT, FST, C1orf50, HERC4, PPT1, ZNF691, SETD9, PLEKHD1, NFX1, MIER3, ZFP69B, CASR, PPFIA1, KPNA1, FAM20B, RASSF8, NTAQ1, ARID5B, NDST2, CTNNA3, EXO5, MFSD2A, GOLGB1,
CSTA, ADCY5, CCDC30, ACTBL2, SMAP2, MPL, ZNF684, MYLK, NUDT13, PCNX1, PARP14, GPBP1, JMJD1C, WDR5B, DNAJC12, ERMAP, SLC10A7, PSAP, B3GALT6, NDST1, CFAP144, SLC15A2, LUC7L, NDUFS4, CFAP57,
CTTN, MAP3K1, HACD2, PTPRF, FGF19, REEP3, CCDC177, ABI1, RDH12, SLC39A9, ADO, TOMM7, CCDC24, NUMB, ARMC8, INPP5A, HMMR, HS2ST1, PLEKHA5, ANXA7, TRIB1, F2R, SIRT1, ZNF853, UFSP2,
CEP57L1, P3H1, HTT, ZC3HC1, CLDN19, MAP3K2, LRRTM3, LDLRAD1, SEMG2, BTBD3, NAA80, RLF, COL9A2, RUFY2, TRIO, BCL6, TM2D3, AUP1, FGF3, MYEOV, PPP1R35, ATOH7, PRKCSH, NCOR1, ZMPSTE24,
TFAP2A, TNNI1, PDS5B, KATNIP, TM2D1, POTEM, GANAB, FAM162A, PARP9, PGAP1, SLC16A11, ARG2, ZFP69, ANXA13, ZFYVE26, GLCE, TSC22D1, DTX3L, HSPBAP1, EEF1E1, ATP2C1, IMPDH1, LRRC8B, MCU, CABCOCO1,
CTNND1, ARPC1A, SYCP2, MYOZ1, SEMA5B, ATPAF2, CD86, CDH23, CNIH2, DYNC1LI2, TMCO2, CAMSAP2, HK1, SPEN, SAFB, HEATR4, STT3B, DERL1, CIDEA, ARF3, DLG5, EIF4EBP2, RIC8A, SSX1, MESD,
SIPA1L1, SYNJ2BP, TM2D2, DNAJC13, MTX2, PLEK2, KLHL38, EXD2, PLA2G12B, PIGV, YIF1A, OR6C2, RSU1, PARP15, B4GALT2, ZDHHC5, ERLIN2, GPAA1, PBLD, ERBB3, ALKBH8, PHACTR4, SMPD4, IQCB1, WASL,
ALG9, TMEM165, ATPAF1, PJVK, HOOK3, ZRANB1, EXT2, B3GAT3, CDH2, CZIB, TRAF7, UVRAG, IHO1, ARPC5L, TATDN1, COG5, ABCD3, RRAS2, TYW2, TAPT1, RHPN2, PDIA3, CSK, ZNRD2, TET1,
EXTL3, B4GALT7, NAP1L1, KDM4B, FRS2, TLCD3B, TXNDC9, TP53BP2, MIDEAS, DBI, SACK1H, TACR2, ALG6, CRK, EIPR1, ODR4, FGFR1, CEP128, FGFR1OP2, SRGN, PKP4, RASSF4, SACK1A, EVI5, ANKRD29,
TGIF1, SEPTIN9, RNF139, TUBA4A, SPTLC2, F3, MTSS1, CFAP70, GALNT16, VPS26A, ERP44, WDR4, POMT2, TULP4, COMTD1, KCNJ3, USP54, ATF5, RTKN2, ENPP2, BCAR3, PCARE, LRRC20, OIT3, SLMAP,
ATL3, EDN2, LGR6, AP3B1, DIPK2B, ALG8, SSR2, CCDC51, NACC1, PIGL, GPAT2, AP3M1, NEUROG3, SOCS3, PRF1, EAF2, TRIT1, EMD, DNAJC7, GNS, BCAR1, POFUT4, TRIM43, ELN, ZSWIM8,
HYI, ANK3, HDAC2, TSPAN15, CAPS, PLAU, RNH1, PIGW, TMEM11, WDR6, EXT1, PIH1D1, MAPT, DIPK2A, KIFC1, LRRC1, TROAP, STT3A, DYRK1A, MEPE, HECTD1, G2E3, SMG9, PLK3, ERBB2,
MOGS, KIFBP, RTL10, CYP4X1, FZR1, JUN, HPDL, ZNF784, SERGEF, KDSR, AOC3, DMRTB1, COL14A1, HIVEP3, SSR1, IPO5, GUCA2B, SHCBP1, DPM1, P4HA1, RNF216, PIK3R2, RETSAT, MACROH2A2, CTNNBIP1,
SLIRP, SLC35B2, RDH11, MYPN, VDAC2, HLA-DOB, ASCC1, PLEKHH1, SVBP, IFNA2, CRIPT, HEBP1, ELMO2, PAPOLA, KLF2, NPFFR1, KHSRP, CCDC142, PFDN4, FBXO33, TMSB15A, PIGH, GPS2, H4C13, CYB5R1,
ADAMTS14, FADD, DRC2, DCPS, C1QB, DPM2, SULT1A2, AHSA1, PIGM, RBM33, GSTT2B, MGAT1, UBB, LRMDA, FREY1, GUCY2C, ASPM, GGNBP2, ATAD2, ATM, DDX17, SLC25A28, DNAJB12, AFDN, CLIC6,
TEAD1, DNTTIP1, GNA13, MTAP, TXNDC12, FAM91A1, TOMM6, PITX1, PRKCI, P2RY11, TRIM65, ITGB1, COP1, IL38, PIAS3, MUTYH, PMVK, TIMM17B, CYP39A1, ADAM11, PXN, DIAPH3, ADAT2, ABCA4, PAK4,
CLEC11A, HDHD2, CCDC6, LEMD3, TMEM74, ZNF341, NUDCD2, TEAD3, FAM149B1, TOMM70, CD163, SCAF11, SEMA4C, CC2D1B, DDX1, DET1, ZFP36L1, SLC35A2, VSIR, DHX58, SETD5, PTAR1, ASB15, GLA, ZFX,
NOX1, EED, PLA2G12A, GOLPH3, PEX6, KDM3B, KCNMA1, CCDC28B, RAB3GAP2, TTC39A, NRBF2, FARP1, MTMR3, CERS1, MAEA, NDNF, RGS11, TRMT10A, PDS5A, DCTN1, RHOBTB1, FIS1, SEC62, PCSK9, ZNF37A,
PPIH, EGR2, CALR, VPS29, NSUN5, PIGN, ZNF622, SSR3, TBATA, SDC4, SLC35A3, SLC22A11, RHEBL1, RRAGC, DDX19A, RSPO2, TPRA1, CITED2, MRPL30, MIPEP, SAP25, ZNF572, UNC5B, FGF4, MRPL40,
MTIF2, PEX12, TARBP2, LMNA, CSF3, LEMD2, SFI1, ATXN7L3, MICAL3, BARHL2, DOT1L, PDCL3, VPS36, SLC25A25, DPYS, ARF1, PPP6R3, EZH2, TBL1XR1, HSD17B12, DERL2, MRPL19, MEN1, PABIR1, NPC2,
MRFAP1, ASH2L, KGD4, TMEM42, SMYD5, CRAMP1, DNAJC14, NSUN7, CHCHD5, PKN2

Gene set: YD8
cell line derived from upper_aerodigestive_tract (Cancer Cell Line Encyclopedia)
Link: https://depmap.org/portal/cell_line/ACH-000630
